negative regulation of synapse maturation
Sus scrofa, Gene Ontology annotations

Any process that stops, prevents or reduces the frequency, rate or extent of synapse maturation.

Identifier: GO:2000297
Synonyms: negative regulation of synaptic maturation
Parent terms: is a negative regulation of developmental process; is a regulation of synapse maturation; is a negative regulation of synapse organization
Regulates: negatively regulates synapse maturation
Aspect: biological process
Evidence codes: IEA electronic annotation

Genes annotated directly (2):
- NEUROD2 (neuronal differentiation 2): involved in, IEA
- ARHGEF15 (Rho guanine nucleotide exchange factor 15): involved in, IEA
